microRNA set: ATPase-coupled monoatomic cation transmembrane transporter activity (GO:0019829)
Species: Homo sapiens
Database: miEAA, GO Annotations indirect mature

microRNAs (181):
hsa-miR-1-3p, hsa-miR-100-5p, hsa-miR-103a-3p, hsa-miR-106a-5p, hsa-miR-106b-5p, hsa-miR-107, hsa-miR-10a-5p, hsa-miR-122-5p, hsa-miR-1227-3p, hsa-miR-1233-3p, hsa-miR-1251-5p, hsa-miR-1257, hsa-miR-1271-3p, hsa-miR-1276, hsa-miR-128-3p, hsa-miR-1281, hsa-miR-1287-3p, hsa-miR-1301-3p, hsa-miR-133a-3p, hsa-miR-133b, hsa-miR-136-5p, hsa-miR-140-3p, hsa-miR-142-3p, hsa-miR-142-5p, hsa-miR-146a-5p,
hsa-miR-146b-5p, hsa-miR-150-5p, hsa-miR-155-5p, hsa-miR-15a-5p, hsa-miR-15b-5p, hsa-miR-16-5p, hsa-miR-17-5p, hsa-miR-181a-5p, hsa-miR-182-5p, hsa-miR-1827, hsa-miR-1914-5p, hsa-miR-193b-3p, hsa-miR-195-5p, hsa-miR-197-3p, hsa-miR-20a-5p, hsa-miR-20b-5p, hsa-miR-221-5p, hsa-miR-2682-5p, hsa-miR-302a-3p, hsa-miR-302b-3p, hsa-miR-302c-3p, hsa-miR-302d-3p, hsa-miR-302e, hsa-miR-3133, hsa-miR-3148,
hsa-miR-3155a, hsa-miR-3155b, hsa-miR-3160-5p, hsa-miR-3163, hsa-miR-3187-3p, hsa-miR-335-5p, hsa-miR-339-5p, hsa-miR-340-5p, hsa-miR-34a-3p, hsa-miR-34b-5p, hsa-miR-3617-3p, hsa-miR-3650, hsa-miR-3659, hsa-miR-372-3p, hsa-miR-373-3p, hsa-miR-3929, hsa-miR-3978, hsa-miR-411-5p, hsa-miR-4252, hsa-miR-4279, hsa-miR-4282, hsa-miR-4286, hsa-miR-4293, hsa-miR-4311, hsa-miR-4435,
hsa-miR-4478, hsa-miR-4480, hsa-miR-4497, hsa-miR-449c-5p, hsa-miR-4511, hsa-miR-4514, hsa-miR-4524a-3p, hsa-miR-4524b-3p, hsa-miR-455-5p, hsa-miR-4642, hsa-miR-4645-5p, hsa-miR-4649-3p, hsa-miR-4666a-3p, hsa-miR-4668-5p, hsa-miR-4673, hsa-miR-4679, hsa-miR-4692, hsa-miR-4701-5p, hsa-miR-4714-3p, hsa-miR-4716-5p, hsa-miR-4720-5p, hsa-miR-4722-5p, hsa-miR-4755-3p, hsa-miR-4768-3p, hsa-miR-4778-3p,
hsa-miR-4781-3p, hsa-miR-4786-3p, hsa-miR-4790-3p, hsa-miR-4793-3p, hsa-miR-4799-3p, hsa-miR-484, hsa-miR-485-5p, hsa-miR-5002-5p, hsa-miR-5003-3p, hsa-miR-5009-3p, hsa-miR-5047, hsa-miR-512-3p, hsa-miR-514a-3p, hsa-miR-514b-3p, hsa-miR-5186, hsa-miR-5193, hsa-miR-519d-3p, hsa-miR-520a-3p, hsa-miR-520b-3p, hsa-miR-520c-3p, hsa-miR-520d-3p, hsa-miR-520e-3p, hsa-miR-526b-3p, hsa-miR-545-3p, hsa-miR-548au-3p,
hsa-miR-548c-3p, hsa-miR-548s, hsa-miR-550a-3-5p, hsa-miR-550a-5p, hsa-miR-550b-2-5p, hsa-miR-551b-5p, hsa-miR-556-3p, hsa-miR-5586-3p, hsa-miR-5588-5p, hsa-miR-5590-3p, hsa-miR-5591-3p, hsa-miR-5684, hsa-miR-5692a, hsa-miR-583, hsa-miR-588, hsa-miR-589-5p, hsa-miR-590-3p, hsa-miR-595, hsa-miR-596, hsa-miR-6124, hsa-miR-615-3p, hsa-miR-6513-3p, hsa-miR-6516-5p, hsa-miR-660-3p, hsa-miR-660-5p,
hsa-miR-661, hsa-miR-665, hsa-miR-6729-3p, hsa-miR-6749-3p, hsa-miR-6779-3p, hsa-miR-6795-3p, hsa-miR-6808-5p, hsa-miR-6823-5p, hsa-miR-6826-3p, hsa-miR-6832-5p, hsa-miR-6845-3p, hsa-miR-6875-3p, hsa-miR-6884-5p, hsa-miR-6889-3p, hsa-miR-6893-5p, hsa-miR-7113-3p, hsa-miR-7153-5p, hsa-miR-7156-3p, hsa-miR-7160-5p, hsa-miR-759, hsa-miR-7703, hsa-miR-7843-3p, hsa-miR-8073, hsa-miR-890, hsa-miR-9-3p,
hsa-miR-922, hsa-miR-92a-3p, hsa-miR-92b-3p, hsa-miR-93-5p, hsa-miR-940, hsa-miR-98-5p
